Cell type: Stem cells, Prostate
Species: Homo sapiens
Database: singleCellBase
Subtypes: Prostate epithelial stem cell
Papers: Single-cell RNA-Seq analysis identifies a putative epithelial stem cell population in Human primary prostate cells in monolayer and organoid culture conditions
Tissue: Prostate

Markers, PMID 31317052 (8):
- SERPINB1 (serpin family B member 1)
- KRT13 (keratin 13)
- PSCA (prostate stem cell antigen)
- CSTB (cystatin B)
- LY6D (lymphocyte antigen 6 family member D)
- LYPD3 (LY6/PLAUR domain containing 3)
- LCN2 (lipocalin 2)
- KLK11 (kallikrein related peptidase 11)

Markers, PMID 31317052 (15):
- CD24 (CD24 molecule)
- CENPF (centromere protein F)
- CRABP2 (cellular retinoic acid binding protein 2)
- CSTB (cystatin B)
- KLK11 (kallikrein related peptidase 11)
- KRT13 (keratin 13)
- KRT6A (keratin 6A)
- LCN2 (lipocalin 2)
- LY6D (lymphocyte antigen 6 family member D)
- LYPD3 (LY6/PLAUR domain containing 3)
- PPL (periplakin)
- PSCA (prostate stem cell antigen)
- SCGB1A1 (secretoglobin family 1A member 1)
- SERPINB1 (serpin family B member 1)
- SERPINB13 (serpin family B member 13)
